Organism: Candida albicans SC5314
Source: Gene Ontology annotations
Aspect: cellular component
Evidence codes: IBA biological aspect of ancestor

Genes annotated directly (2):
- ABP1 (Abp1p): colocalizes with, IBA
- SSU81 (osmosensor): colocalizes with, IBA

Genes annotated directly: is active in, IBA (5):
- CRN1 (Crn1p)
- ABP2 (Abp2p)
- TPM2 (tropomyosin)
- SAC6 (fimbrin)
- CAALFM_C206770WA (uncharacterized protein)

GO term: actin filament
A filamentous structure formed of a two-stranded helical polymer of the protein actin and associated proteins. Actin filaments are a major component of the contractile apparatus of skeletal muscle and the microfilaments of the cytoskeleton of eukaryotic cells. The filaments, comprising polymerized globular actin molecules, appear as flexible structures with a diameter of 5-9 nm. They are organized into a variety of linear bundles, two-dimensional networks, and three dimensional gels. In the cytoskeleton they are most highly concentrated in the cortex of the cell just beneath the plasma membrane.
Identifier: GO:0005884
Synonyms: microfilament
Parent terms: is a polymeric cytoskeletal fiber; part of actin cytoskeleton
